synovitis
Danio rerio, Alliance of Genome Resources disease annotations

A connective tissue disease that results in inflammation located in synovial membrane that lines a synovial joint which causes pain and swelling.

Identifier: DOID:2703
Synonyms: synovial hypertrophies; Synovial Hypertrophy; Synovial Thickening; synovitides
Parent terms: is a arthropathy; is a connective tissue disease
Child terms with annotated genes: Blau syndrome (1); camptodactyly-arthropathy-coxa vara-pericarditis syndrome (2)
Evidence codes: IEA electronic annotation

Associated genes (8):
- mhc1uba (major histocompatibility complex class I UBA): implicated via orthology, IEA based on HLA-B (Hsa)
- mhc1uma (major histocompatibility complex class I UMA): implicated via orthology, IEA based on HLA-B (Hsa)
- mhc1zba (major histocompatibility complex class I ZBA): implicated via orthology, IEA based on HLA-B (Hsa)
- mhc1zca (major histocompatibility complex class I ZCA): implicated via orthology, IEA based on HLA-B (Hsa)
- mhc1zda (major histocompatibility complex class I ZDA): implicated via orthology, IEA based on HLA-B (Hsa)
- mhc1zea (major histocompatibility complex class I ZEA): implicated via orthology, IEA based on HLA-B (Hsa)
- mhc1zfa (major histocompatibility complex class I ZFA): implicated via orthology, IEA based on HLA-B (Hsa)
- mhc1zja (major histocompatibility complex class I ZJA): implicated via orthology, IEA based on HLA-B (Hsa)

Further genes annotated to more specific terms (3):
nod2, prg4b, prg4a
